Organism: Caenorhabditis elegans
Source: WormEnrichr library GO Biological Process GeneRIF
Set type: genes linked to the term through PubMed papers that mention both

Genes (64):
- aak-2 (5'-AMP-activated protein kinase catalytic subunit alpha-2)
- acs-4 (long-chain-fatty-acid--CoA ligase)
- alg-1 (Protein argonaute-1)
- alg-2 (Protein argonaute-1)
- alg-5 (Protein argonaute-2)
- bec-1 (Beclin homolog)
- cacn-1 (Splicing factor Cactin)
- ccm-3 (Programmed cell death protein 10 homolog)
- cdc-25.3 (M-phase inducer phosphatase cdc-25.3)
- cdk-8 (Cyclin-dependent kinase 8)
- cnnm-1 (Metal transporter cnnm-1)
- cnnm-3 (Metal transporter cnnm-3)
- cpb-3 (Cytoplasmic polyadenylation element-binding protein 3)
- cps-6 (Endonuclease G, mitochondrial)
- csr-1 (Piwi domain-containing protein)
- daf-12 (Nuclear hormone receptor HR3;Nuclear hormone receptor family member daf-12)
- daf-16 (Forkhead box protein O)
- dhc-1 (Dynein heavy chain, cytoplasmic)
- din-1 (Daf-12-interacting protein 1)
- dnc-1 (Dynactin subunit 1;Dynein associated protein domain-containing protein)
- dpff-1 (Zinc finger protein dpff-1)
- dpl-1 (Transcription factor dpl-1)
- elli-1 (Enlarged germline granules protein 1)
- gck-1 (Germinal center kinase 1;non-specific serine/threonine protein kinase)
- gld-1 (Female germline-specific tumor suppressor gld-1)
- glh-1 (ATP-dependent RNA helicase glh-1)
- glp-1 (glp-1/Notch intracellular domain)
- gsk-3 (Glycogen synthase kinase-3)
- gsp-2 (Serine/threonine-protein phosphatase PP1-beta)
- hlh-2 (Helix-loop-helix protein hlh-2)
- irg-7 (Protein irg-7)
- ist-1 (IRS-type PTB domain-containing protein)
- klp-15 (Kinesin motor domain-containing protein)
- klp-16 (Kinesin motor domain-containing protein)
- klp-18 (Kinesin motor domain-containing protein)
- let-653 (Protein let-653)
- lin-1 (ETS domain-containing protein)
- lin-12 (lin-12/Notch intracellular domain)
- lin-15B (Protein lin-15B)
- lin-3 (EGF-like domain-containing protein;Protein lin-3)
- lin-39 (Homeobox protein lin-39)
- lin-41 (Protein lin-41)
- mel-28 (Protein mel-28)
- met-2 (Histone-lysine N-methyltransferase met-2)
- mom-2 (Protein mom-2)
- mpk-1 (Mitogen-activated protein kinase mpk-1)
- nos-1 (Nanos-type domain-containing protein)
- nos-2 (Nanos-type domain-containing protein)
- oma-1 (CCCH-type zinc finger protein oma-1)
- oma-2 (CCCH-type zinc finger protein oma-2)
- par-4 (Serine/threonine-protein kinase par-4)
- pash-1 (DRBM domain-containing protein)
- pax-3 (Paired box protein 3 homolog)
- pgl-1 (Guanyl-specific ribonuclease pgl-1)
- plst-1 (Calponin-homology (CH) domain-containing protein)
- puf-8 (PUM-HD domain-containing protein)
- set-17 (Histone-lysine N-methyltransferase set-17)
- smn-1 (Tudor domain-containing protein)
- spd-1 (Protein regulator of cytokinesis 1)
- sur-2 (Mediator of RNA polymerase II transcription subunit 23)
- ubr-5 (E3 ubiquitin-protein ligase UBR5)
- unc-119 (Protein unc-119)
- vpr-1 (Major sperm protein)
- vrk-1 (Serine/threonine-protein kinase VRK1)

Set: reproductive system development (GO:0061458)
